Gene set: Cellular Response To Mitochondrial Stress
Species: Homo sapiens
Database: Enrichr library Reactome Pathways 2024
Set type: genes taking part in a curated pathway
Resource: https://reactome.org/download-data

Genes (9):
EIF2S3, EIF2S1, PHB2, EIF2AK1, YME1L1, STOML2, EIF2S2, OMA1, DELE1
